Organism: Homo sapiens
Source: Enrichr library ENCODE TF ChIP-seq 2015 (part 1 of 2)
Set type: target genes near binding peaks of a transcription factor in ChIP experiments
Resource: http://genome.ucsc.edu/ENCODE/downloads.html

Genes (3471):
UBE4A, RNF149, FBXL21P, CRYL1, PDIA6, TSLIG2, SNX22, SLC25A29, CBARP, GPRIN1, USP6NL, CAMSAP3, HSP90AA1, MCUB, RANBP6, NUDT4B, WIPI2, NAA25, CIBAR1, OVCA2, HBB, CCDC191, SCRN3, KLHL26, UQCRQ,
ZNF205, KCTD18, LINC00466, DDX53, CGRRF1, AMPD2, NEU3, C2orf68, PARP1, MRPS15, SPAG5-AS1, YBEY, ZNF618, ZNF207, ORC3, FEZF1, HMBS, RARA, BTG2, RAB31, NCOA3, RABGGTB, FGF22, ADGRG6, MBD6,
TMED7, CCDC138, PIK3C3, FAAP100, ULBP3, PFKL, LINC00115, CAPZA1, FBXW9, FLJ37035, PACS2, APIP, TSPO, SLC67A2, ZNF597, HGH1, REEP2, TUBGCP4, CARS1, LOC100505549, LOC643650, SWAP70, MCMDC2, SMYD2, SLC38A4,
PIP4K2A, MIS18A, TCTN2, HTRA3, DRAM2, SPR, CHDH, PEX39, ZNF37BP, NAT10, CFAP298, ZFP37, MICOS10, SUMO1, VPS18, NUP43, NKX3-1, DUS1L, PXK, MRPL38, CHAF1B, AIP, CTSF, ARFIP2, MRFAP1L1,
HSBP1L1, CHST12, PTPN9, NUMA1, ENGASE, TRPA1, XYLT2, TUBD1, SAR1B, MAP2K4, H2AZ1, FNBP1L, ZNF646, DCUN1D1, SETX, ARL14EP, FAM86B2, NSMF, POLG2, SLC25A12, COPS7B, NBPF3, PPTC7, LOC645166, LOC96610,
GATD3, CAPN7, ANKRD20A5P, GTF3C4, MERTK, KLF4, PEX6, GRAMD1C, SPTLC1, TXNRD2, LOC147804, NNMT, LOC100286844, RABL2A, NDUFV2, MRPS16, EIF3D, DNAL1, SNRPF, ABHD18, CAMLG, SAMD1, TMEM184C, BRK1, PLXNB2,
TPST2, LOC442132, SAP18, ZNF672, TRAFD1, FASTKD3, MIR572, C8orf82, DPY19L2P4, DDX24, TNKS, FOXD1, HSPA9, SLC26A6, MVB12A, FSAF1, HDAC6, ZNF621, LOC100507462, ATP1A1, CFAP61, TXN, SLIRP, RAB7A, C17orf58,
MRPS18A, UTP15, METTL26, ARL16, COMMD9, PTCD2, APTX, METTL2B, ZNF445, DIXDC1, DNAJC25, SERAC1, RPL3, PDK3, ZNF568, DNASE2, KIAA1958, DHODH, DCP1A, ZNF582, CFAP300, ORAI2, MIR4710, LOC100507032, LOC728190,
TOMM22, TMEM120B, APOBEC3G, SEC23IP, ATP6V0E1, NSRP1, EIF3G, FAM81A, RNF24, VPS37A, DAGLB, CCDC136, AP4M1, CASP8AP2, ERAL1, COCH, PTPN21, IWS1, DDA1, TRMT6, UBA52, RPL36AL, RAB12, MRE11, AP2A2,
METTL27, SEMA4C, CTNNAL1, NDUFB9, MECR, HIC1, GAS2L3, DIS3L2, RIPK4, STX12, SIX1, PEX13, SEMA4B, PCMTD2, ETV6, SRPX2, THBS1, ARAP1, WDR70, UBXN7, LOC100507246, NDUFAF6, TTC1, XTBD1, ENC1,
UQCRC1, METTL5, CDC42SE1, PTGES, ABCC4, LOC100131691, ATP2A3, HSPA12A, TPRN, SASS6, RAD21-AS1, SVIL, GUSBP5, ABHD13, MIR4741, MRPS31, DTWD2, CFAP410, DGCR6, PLIN2, HTT, USP38, RAET1G, PALB2, LOC100129138,
DGCR6L, SCAF4, TMEM230, MOGAT1, POLR2J4, MED25, GNPDA1, GOLGA1, C1QL1, CC2D2B, DRC4, CD40, ALKBH4, CDC26, PAGE5, ZCCHC9, MRPL45, CEP170B, RAB10, TRADD, PTGER4, TRIT1, USP10, INGX, GPRASP3,
LSM10, RNASEH2A, LIMK2, YRDC, HLA-L, ARF5, PSMD9, TGFB2, SDHAP3, FBXO28, VAMP4, BCL7B, SGO1, EGFR, SZT2, PGM3, EMSY, STYXL1, MSX1, DDX23, WNT7B, HPS6, RAP2B, BCKDHA, OPA3,
MPHOSPH8, VPS53, SDHAP2, TMEM160, SECISBP2L, BCS1L, MATN2, LOC100272228, DIMT1, CEP43, RNF43, ESCO2, FRMD8, NDRG4, SGTA, RFC3, LOC255025, FKBP14, CDPF1, PIAS3, BMS1P4, AMOTL2, SELENOS, CWC22, TMUB1,
RBM19, LAMC2, ADAM23, CCDC121, CCT6A, ORC5, SUGT1P3, IPPK, ZNF783, INTU, PANK3, LONRF1, HSPA4, DOCK8, PITX1, UBL7, SGSM1, STX16-NPEPL1, LOC645212, TOP1MT, POLR2D, POLR1D, LOC100505648, MIR3936HG, CLCN3,
CHMP1B, TRIM45, TMED8, WBP4, LOC339803, UBE2A, POLG, GRAMD1A, REPIN1, TMEM18, DNAJC24, SYNE2, MAN2B2, RILPL1, CCDC144BP, KLF12, ACAD9, FASTKD5, SHLD1, GTF2H2, PMAIP1, TRAPPC6B, UNC5B, UEVLD, EDRF1,
ZNF845, SPATA13, POLA1, RAI14, PSMC3IP, WDR55, UBAP1, KDM5D, SACK1H, MSTO2P, SLC35G2, AOPEP, EIF4EBP3, FBF1, DHX38, RESF1, CDC42SE2, PAGE2B, RPRD1B, RIN1, LOC100133612, EXOSC3, MMP17, WHRN, NINJ1,
EIF3L, CA12, MRPL44, CSTF2, SNAPC5, IFT122, PPCS, C5orf34, TRMT5, SERTAD3, NUP85, BCL2L1, SNRPA1, PPIL4, AR, ERLIN2, VPS29, LOC728024, EXOSC4, ATPAF1, ZNF266, MRPL17, TIGD3, HACE1, ZFP14,
KCNJ2, MLLT1, SMTN, TMCC1, PLEKHN1, INPP4A, EIF4G3, ASTE1, EMID1, KLHDC8B, RASD1, NQO2, BOLA3, TATDN1, TMEM39B, LRCH3, MTBP, ZNF511, C14orf93, NISCH, PPP3CA, RBM33, DDX5, LOC100131366, PPIE,
LTBP3, LOC646762, TIAM1, PPARG, LTA4H, COMMD2, UGGT1, GBA1, ZNF321P, NTAN1, RIMS3, HOXA7, HMGB1, GLIPR2, FMN2, DPM3, SUMO1P3, PPL, ARPC4-TTLL3, OAS3, CCDC180, NR6A1, MTFR1L, PROSER2, ATG4C,
TTLL7, NPTN, ZNF324, SLC66A2, PWWP3B, ZNF37A, MRPL14, ESYT2, FAM13A, UAP1, DLST, CSNK1G3, ARIH2, NAA38, NPEPPS, PPP2R5A, FAM110A, EIF2B4, ARSA, IGSF9B, UBA6, HSD17B7P2, L3MBTL1, ECHS1, TIMM29,
ITGAV, ZNF718, UPF3B, FAM241B, MRPL39, SEC22A, PDE6D, PTDSS1, ATP13A2, ZNF32, SMPD2, HOXC5, CNOT11, LHFPL6, TLCD3A, BRAF, STAG3L1, DOK1, MPV17, MOGS, GPR3, TMEM14A, SNRPB2, SPIN3, CANT1,
LOC100287015, STRADB, TFPT, GATD1, WAPL, CD24, SH3TC1, ARHGEF2, PKN1, ISCU, PIGH, MRPL50, SNX9, LRRK1, TAF13, GTSE1-DT, TICAM1, DNAJC5, EIF5B, CYP2R1, DSC3, RNF11, GDAP2, RGS16, DMRTA1,
DPYSL2, GEMIN6, P2RY1, LOC400657, LRRC24, THOC2, KLLN, ZNF281, POGLUT2, CDC6, LDAH, UAP1L1, TMEM167B, WASL, PPP1CA, USP4, SLC35E3, LOC100289495, SPATA33, MIPOL1, ARHGEF39, MEIOC, STAG3L3, GTPBP10, CIB2,
ST13P4, ACTR6, TINF2, RNF144B, PTAR1, CEP104, WDR48, SLC27A1, HMGXB3, THAP11, SRGAP1, MAP3K13, LOC386758, ZPR1, DVL2, PRIM2, ARSG, MYB, FCSK, WDR18, DPF2, SBF1, U2AF1, ANKRD29, ZKSCAN4,
VCPKMT, CXXC5, RHBDF2, SPEF2, MED6, CYRIB, SIN3B, CHAC2, FIS1, UBE2E3, SLC47A1, PWP1, C1GALT1, ARHGAP1, OXSM, VPS37C, CPLANE2, MID1, DPYD, GPAT4, ABTB3, EP400P1, SLC25A16, ZNF41, DRG2,
CEP20, GPX8, ZNF12, CTSW, RPL37, AS3MT, PDIA3, ABCC5, BBS9, VCY, CREBBP, RPL24, DAPL1, ZNF525, PEDS1-UBE2V1, DROSHA, HEBP1, LOC81691, RCL1, GPATCH11, ZCRB1, DNAJA2, SMDT1, PSAT1, SNU13,
METTL21A, TMEM201, MTMR3, EIF5AL1, ARNT, TRPC4AP, POLB, MXI1, LOC100506713, PFAS, OFD1, DGKQ, SLC12A2, GGH, ZNF562, PLEKHM3, WFDC3, EXO5, ZNF706, CEBPZ, LMAN2, NENF, DGCR5, ZNF629, DGAT1,
BTF3, IDI1, FBXW2, ZMIZ1, WDR19, TMEM165, EGR1, SLC35A5, EXD1, MRPS24, TSR3, TMEM151A, NAMPT, ITM2A, VPS72, SLC35G1, DIP2C, DCAF15, HSBP1, CSRNP1, CNP, ZMAT3, KRABD4, ZNF287, LOC344595,
MIR320A, DHRS13, VPS33B, PCGF6, WNT9A, RHBDL2, RBM5, ABHD3, ATAD5, MIOS, NUMB, GPAM, RABGAP1, VSIR, SLC35B3, MYO1E, FFAR4, PRUNE1, RPL39, FTSJ1, NSMCE2, SERPINE2, CBFB, EIF5, CHD8,
DYNC2H1, SPRY2, RWDD2A, NECAP2, POGLUT1, ACIN1, RNF41, SGO2, NSMCE3, NFE2L1, POM121C, LOC283481, DGAT2, CCDC40, CCDC6, DBNL, TTF1, NAA35, TEX30, GBA2, ZNF160, GTF2IP1, SMARCC2, FPGT-TNNI3K, MAPKAP1,
SAYSD1, ENOSF1, FAM149B1, ENSA, CABLES2, TIRAP, MRPL15, SPAG8, SMG5, CARM1, EFHD2, SLC25A39, ENDOG, HIC2, RNF8, GATB, TRMT44, IMPDH1, CNOT4, NGDN, PAPLN, CHD2, BNIP3L, PLEKHM2, CIAPIN1,
SLC71A1, TMEM121, PLCB3, TRABD, SNRPC, HERC2P3, SRGAP3, PPP1R15A, TXNL1, PTPN6, RB1, VDAC3, ZNF630, ESRRA, TSEN54, POC5, BCAR3, ZBTB3, SERTAD1, RWDD4, ABCC6P2, IFT56, FYRD1, MAPRE3, KIF5A,
COX10, KLHL8, NTRK3, SMIM26, PCDH10, PTPRF, TSPAN5, COPZ2, OAF, NUP50, PDE7B, CCDC102A, TXNDC9, ZNF333, NIPAL4, PPA1, RPL13, SELENOK, CHCHD5, AEN, RPL10A, TOB2P1, GOLPH3, RRP1, PLRG1,
NOL10, PLEK2, RNFT1, SLC38A6, ABCF3, LIG4, HNRNPUL2, DNAJC16, MRPL52, UTP20, ZMPSTE24, KMT5A, FAM47B, DRC1, RPUSD4, TLL2, PLXNA3, USP21, RALGPS1, MAP3K5, TMCO1, BET1, METTL4, DCAF16, ST3GAL3,
SPRYD4, LIN52, SCAP, SMOX, COG8, TBCEL, CENPH, SEMA3E, MIR3178, HMGCL, PALD1, NFRKB, TK1, MKNK2, GATA4, GPR63, BIRC6, DNLZ, PTPRK, LOC729156, ATP5F1D, ANKEF1, PREP, DDX10, LOC100507501,
KLHL7, FAM111A, LOC100652739, TMEM70, PLPP5, HNF4A, TFAP2E, H4C8, ZNF251, MATN3, LEMD3, TRMT10C, SNAPC3, COMMD1, RSRP1, LOC100505687, MYSM1, NOAZFP, TOLLIP, LSM14B, TDRD12, COP1, LOC441242, TENT2, WARS1,
RDM1, NAT14, COPB2, RALGPS2, SYNGR1, FAM32A, NCK2, MED18, REEP6, MINDY3, OLA1, SRBD1, CIT, RAB3IL1, KATNAL1, SNORA48, EIF2B1, PPP2CA, MOB3A, ANK2, PCYT2, MIR3175, NUP107, HNRNPAB, DNAJC11,
NUS1, EYA3, KREMEN1, LOC550643, MLF1, RWDD2B, ENTPD4, DDX54, PRKAB2, PSMD4, FAM131C, SCFD2, MMACHC, SLU7, HAUS6, ADPGK, TIMMDC1, MTA1, DDX46, LOC100507173, EAF1, CCSER2, CHKB-CPT1B, ARL2-SNX15, RPL27,
SRSF6, RPL18, E2F3, SNX4, PTER, PPP2R5D, TOR1AIP2, ZDHHC21, IRF5, CALB1, CXXC4, GOLGA2, FGFR3, RRP1B, LOC284408, LIMK1, TIPRL, OGT, G2E3, PARL, SLC51B, ACBD5, OTUD7B, CSPP1, SRP14,
FAM120B, STXBP2, RPP38-DT, HABP4, ME1, ECD, EXOC3-AS1, RYK, TAF12, PDIA4, GGA2, LYSET, ABHD1, CNOT10, TXLNA, SIKE1, SLC25A4, ASAH2B, HOXB6, JMY, SAFB2, TMEM161A, PLPBP, MTERF1, DDHD2,
FBXO25, ZFAND2B, SRCIN1, LOC100272217, AGTPBP1, ZDHHC18, ZNF222, SNX11, DDX47, BLTP3B, SPPL2A, NOP2, BPGM, KCNK1, AXL, C11orf71, NDUFB6, FLJ43390, RHOV, WDR77, FAM229B, ST8SIA4, CEP162, ZC3H11A, CYP2U1,
AK8, SEMA4F, LRRC3, GRHPR, MATCAP1, BTBD6, RNF166, FAU, TNKS2, PPP1R12C, TEX261, GAPDHS, MTRR, ERCC3, UQCRH, TMEM143, CALB2, PMS2P3, MCCD1, MSI2, LMNB2, MYEF2, TOP3B, ADGRL2, SRSF1,
APOE, ZKSCAN3, EVI5L, HEXIM1, RBM15B, GALNT11, ZC3H13, TNS2, UBA1, MRPL28, ARVCF, NUPR1, CAMK2D, ATOX1, DTYMK, NBL1, ORC1, EMG1, CHST13, TOMM40L, LRRIQ3, LRWD1, ZNF25, PRRX2, NANP,
YME1L1, CYB5R5, MIER2, PCM1, TTYH2, STAG3L2, COA5, LOC151009, TRIM38, VLDLR, COPS4, MUL1, MFSD2A, TANC1, HELB, DCAF5, SIRT4, TSPAN31, ZNF483, OGFOD3, NFATC2, CDCA5, IFT54, LOC100505826, HEBP2,
DGKA, FAHD2B, SLC7A2, MIR3652, PNLDC1, MED12, LITATS1, AHI1, ACSF3, ITSN2, FAHD2A, RRP8, ANAPC4, FBXO5, SLC25A24, ARHGAP17, ZSCAN21, LLGL1, DMAP1, TMEM171, L3MBTL2, AMOTL1, RAB8B, METTL6, TMCO4,
ICMT, NOS1AP, ABT1, ASB8, DNAH7, MED8, STRIP1, REST, HSDL2, NONO, MSH4, EPHA4, HNRNPF, ARSJ, INTS3, PCDHGC3, MIR23AHG, UTP25, CCT8, EFCAB10, ZNHIT3, CD99P1, ZNF346, ACAD8, TTC4,
CRLS1, NAF1, NPR3, QRICH1, GXYLT1, RAB6C, UBR1, ATP2B4, CEP295, UCHL3, LGALS8-AS1, CAMK1, RAB5C, LIN7B, THUMPD3, SEC61G, ERI2, SUPT3H, TMEM54, COMMD3, CHCHD2, PLEKHA5, UTP6, NOL4L, EGLN3,
TBC1D9B, GRB10, ZNF326, POLL, FGD1, RAB18, FAM8A1, EEPD1, ATF7IP, RDX, PRRC2C, RMI2, ADAM32, EFR3A, ZNF813, GEMIN4, ACAD10, ABCA7, ZNF148, DONSON, MAP2K5, CCT3, ARHGEF18, AP1G1, RPP25L,
IDH3B, ARL2BP, MRPS34, TLE4, IRF8, LACTB2, SLC22A17, ZMYM1, KCTD6, NICOL1, ZNF615, NEK4, NSF, PTGFRN, MDH2, CCS, ACAT1, DYRK3, IRAK1, ZNF461, CLIP1, AAK1, CPD, SMIM20, CCDC93,
YPEL2, CBY1, AFDN, NUFIP1, NUDC, NRARP, CCDC97, MSTO1, ULK1, ZNF397, MED10, EXOSC7, MARK3, IFT38, SPRY4, FRMPD4, CLCN7, TMEM126A, ABHD5, ARHGAP8, MAP3K8, ANKZF1, LOC440434, FAM234A, MIR744,
ZNF286A, ABHD10, RFC5, STAG3L4, DPP7, CDKL5, ARHGAP44, TRA2A, VPS11, NECAP1, ZNF837, CADM2, FAM120AOS, NOP58, DECR1, ZFYVE27, ORAI1, KRAS, ZNF543, SLC37A3, ANKFY1, FOXJ2, LOC647012, AIRIM, CRYBB2P1,
ZNF512B, PPIA, BBS4, USP5, CCZ1B, SUMO2, VPS13A, DCP2, RNF185, OLFML2B, TRIM23, PAN3-AS1, ZC3H10, ARHGAP42, DYNC1I2, MED15, LIPT1, PRAF2, USF1, LCLAT1, SNHG12, TLN1, SPOPL, ANKRD39, NSMCE1,
WNT9B, PRKAR2B, AFF4, GPR39, PBRM1, RFT1, DNAJC17, ATP6V1G1, MIR574, DAGLA, LOC641467, LOC100505681, SRXN1, RTL5, RND3, TCF7L2, TIMM8B, LOC729234, MAGED4, SERHL2, NUDT1, ZNF212, PSMA5, RPS8, NDUFA7,
MED21, RAB11FIP1, IL13RA2, CYSTM1, NPY4R, SDF4, ZBTB44, OSBPL11, DSC2, MTCL3, ZNF691, FAM43A, TOMM34, NUDT18, ANAPC15, LOC100507564, SPECC1, CDC42EP1, NDUFAF7, JUN, PRKAR2A, FKBP7, DHX57, ST13, SEMA3G,
XRCC5, NBEAL2, POGZ, PCGF5, UBALD1, CLGN, ZNF559-ZNF177, PDHA1, P3H1, TMEM250, ZNF107, ZNF692, ARMC2, ACTN4, MAGOH, CHCHD7, MAP3K11, LOC100131067, MIR3197, HCCS, HOXC4, LOC642852, GLMP, SMPD1, CCL2,
SLC50A1, PNPLA7, FAM234B, EPAS1, DHRS4L1, FAT1, WDR73, CYP4F11, KIF15, SELENBP1, CLUHP3, UPF1, PTGES2, PAQR8, FAM162A, SERF2, UBOX5, TPP1, CRISPLD2, NOD1, BCKDK, IDUA, CLIC3, PCOTH, IRAK3,
ACADSB, TWIST2, OR10H2, CCT4, NOPCHAP1, BMP4, TMSB10, CDCA8, TEX2, PRORSD1P, FAM135A, CTDP1, PLD6, THOC7, ZFP82, SIRAL1, DCTD, OSBPL7, LOC100132215, CT45A5, SLC35D2, BAG5, U2AF2, LDOC1, SCARNA2,
RBMS1, ARFGAP1, NAXE, ZFAND2A, RECQL, POLR2F, ZNF224, TMED2, SAP30L-AS1, POU2AF3, CRLF3, GFOD2, ETFA, AGL, SPAG5, CCDC74B, NRCAM, SUMO3, TRAP1, BRMS1, GADD45G, CCDC57, NAA20, LOC286437, RABEP1,
DPY19L2, PTPN3, TUFT1, MYBL1, CDK4, HAP1, MRC2, ALG11, MRPS33, PSMD6, LINC00265, SLC6A17, ARL4D, FBXL7, SNTB2, RCN2, METTL2A, TMEM179B, ATMIN, STOML1, CCDC61, RNF139, DEPDC1, SUN1, PDCD5,
PFDN2, SCFD1, FSIP1, MED28, LOC100507466, KLHL11, RTL8A, ANKRD30BP2, MALSU1, DYNC2I1, KCNK5, GABPB1-IT1, MRPL20, PPIB, RNF113A, ZNF605, TRAPPC4, SP110, LDHD, DEPDC4, IL17RA, GTF2E1, TRNAU1AP, PRKD1, S100A11,
PIGZ, STRAP, TRAPPC2L, PARP11, ZNF516, B3GNT3, MTM1, MIEF1, SNORA84, LOC100287765, LPIN3, CAPZA2, LAYN, LOC100289361, SPG21, ZNF226, LCE3D, STK24, ALDH2, SMG8, NDUFAF1, HES7, FAM193B, ACER3, RRP9,
SKA3, SSBP3, ZNF470, CILK1, TMED10P1, BAP1, SLC38A10, ZNF142, ZNF674, AKAP5, UBR3, BDNF-AS, ZNF696, PGAM1, LOC100859930, C2orf72, ALKBH3, SUPV3L1, CHST8, MOSPD2, SLC6A6, NACC1, SEC23A, SRP72, ARHGAP22,
CERS5, TM9SF1, SLC35A3, ABI2, PHF8, MIR3651, MCRIP2, PCCA, C1QTNF3-AMACR, SPAG16, GATC, RBIS, TMC5, TBX21, DENND4A, SERPINB9P1, PATZ1, FIBP, RCAN1, TCAIM, RBSN, ZMAT2, PSCA, AHNAK2, PLCE1,
ZNF784, KLF2, CUTA, CGNL1, IQCH, BLOC1S6, PPP1CC, ZBTB48, SRFBP1, FOXP4, NOP14, PDK1, CAMK1D, HARBI1, GCN1, TAF1A, PARK7, GATA5, HNRNPM, FKTN, ARPC1A, RPS6KC1, BSCL2, ITGB4, TUSC2,
KDM5A, USB1, PEG10, HARS1, HMGA1, LRRC47, EBPL, USP34, MED13L, PITPNA, WRNIP1, HMGXB4, HNRNPUL2-BSCL2, FAM218A, CYB5R2, PI4KA, LOC150197, TJAP1, EIF3E, APMAP, H1-10-AS1, SPIDR, TUBB2A, MST1L, CLCN2,
EXOC4, ZFP28, IAH1, PELI1, MRPS9, NIPA2, LOC100133091, PSMC1, PACS1, TRIM21, BCL2L2, RUVBL2, MIR137, NFATC2IP, ZNF252P, ZNF554, CYP4V2, EPHB2, MAP1LC3B, USP13, NXNL2, RPS6KB2, ADCY6, ZNF829, POPDC3,
HLTF, PPP5C, AKAP8, COL6A2, TIMP2, S100A13, FLJ30679, FAM171A1, MLH1, NGLY1, BNC2, SEC63, METTL22, LOC100128338, CCDC169-SOHLH2, ATP6V0A2, EFNA4, FAM227B, SLC25A6, TRIM28, EDC3, SPAG1, GPX1, HMGN4, KDM2A,
PRKACA, RIMOC1, ACTR3, KHNYN, SLC43A2, PEX11G, RHBDD1, LOC100287834, RNPEPL1, SAV1, QRSL1, RPS15A, LOC286467, AAGAB, MINDY1, TTC27, ACOT9, MRPL51, ALG14, UBE2V2, CSTF3, GTF3A, RADX, DENND1A, ARMCX6,
RANBP2, ANXA1, TPCN2, FHIP2B, KPTN, ISOC1, HAS3, TPTEP1, AP5S1, CDC42EP2, HDGFL3, DNAJC10, DHDH, RPP30, MRPS10, PTEN, LMBRD1, LOC100130992, ATRN, SNHG15, CHUK, LMLN, VPS13B, SLC27A2, LARS2

Set: POLR2A A549 hg19
